Organism: Mus musculus
Source: miEAA, GO Annotations indirect mature

microRNAs (8):
- mmu-miR-139-5p
- mmu-miR-1929-5p
- mmu-miR-206-3p
- mmu-miR-298-5p
- mmu-miR-3082-5p
- mmu-miR-3105-5p
- mmu-miR-5135
- mmu-miR-709

microRNA set: 3-hydroxyacyl-CoA dehydratase activity (GO:0018812)
